Organism: Drosophila melanogaster
Source: FlyBase phenotype annotations (phenotypic class, or the anatomical structure affected)

Genes whose perturbation gives this phenotype (4):
- pb (proboscipedia): pb<27> (ectopic, somatic clone) PMID:9362475
- C15 (C15): C15<2> PMID:15680373; C15<3> PMID:15680373
- trh (trachealess): trh<10512> (somatic clone) PMID:17187773
- Su(z)2 (Suppressor of zeste 2): Su(z)2<handC-GFP1.1> PMID:25714570

Phenotype: pulvillus
Lateral lobe of the pretarsus, ventral to the auxiliae and proximal to the claws (unguis). It consists of a proximal, stiffer base part and a more flexible part, as well as approximately 30 setae (Husken et al., 2015). The setae are hair-like cuticle outgrowths that differentiate from epidermal cells and have spatula-like terminal contact zones (Husken et al., 2015; Kimura et al., 2020; Tanaka et al., 2023). Fluid secretions coat these terminal contact zones, facilitating adhesion to smooth surfaces and leaving footprints where the fly walks (Husken et al., 2015). There are two of these per leg (Husken et al., 2015; Tanaka et al., 2023).
Identifier: FBbt:00004655
Synonyms: footpad; plantula
Parent terms: is a integumentary process; part of pretarsus
